# NAD+ nucleosidase activity

Organism: Sus scrofa
Source: Gene Ontology annotations
Aspect: molecular function
Evidence codes: IBA biological aspect of ancestor; IEA electronic annotation; ISS sequence or structural similarity

Catalysis of the reaction: NAD+ + H2O = ADP-D-ribose + nicotinamide + H+.

Genes annotated directly (2):
- SARM1 (sterile alpha and TIR motif containing 1): enables, IEA; ISS; IBA
- SIRAL1 (SIR2 antiphage like 1): enables, IEA

Identifier: GO:0003953
Synonyms: beta-NAD(+) glycohydrolase activity; diphosphopyridine nucleosidase activity; DPNase activity; NAD glycohydrolase activity; NAD nucleosidase activity; NAD(+) glycohydrolase activity
Parent terms: is a hydrolase activity, hydrolyzing N-glycosyl compounds
